Organism: Homo sapiens
Source: Harmonizome dataset COSMIC Cell Line Gene Mutation Profiles
Set type: cell line
Association: gene-cell line associations by mutation of gene in cell line
Measurement: gene mutation by data aggregation

Genes (706):
AADACL4 AADAT ABCA1 ABCA10 ABCA5 ABCA6 ABCA9 ABCB5 ABCG8 ABL1 ACADM ACAP3 ACE ACOX3 ACSS2 ACTN2 ADAM33 ADAMTS10 ADAMTS14 ADAMTS20 ADAMTS3 ADAMTSL5 ADD3 ADGRA3 ADGRE1
AFF2 AGAP1 AGAP2 AGBL4 AGER AHNAK AHNAK2 AICDA AKAP13 AKAP6 ALDH1L1 ALDH6A1 ALPP AMY1C ANKDD1A ANKRD11 ANKRD26 ANKRD35 ANKRD36 ANKRD53 ANKS1B ANO7 AP1G2 APCDD1L APEX1
APOB APOL1 ARAP2 ARAP3 ARHGEF19 ARHGEF2 ARMC5 ASB14 ASH1L ASTN1 ATAD3C ATF7IP ATG10 ATMIN ATN1 ATOH1 ATP11A ATP1A3 ATP2B3 ATP5F1A AXIN1 BAHCC1 BAZ2B BCORL1 BCR
BLK BLTP1 BLTP3A BOD1L1 BRD8 BSCL2 BTN3A3 C3 CACNA1C CACNA1D CACNA1F CACNA1I CACNA2D1 CACNG4 CAD CAMSAP3 CAPN11 CAPN12 CAPNS1 CASC3 CASP9 CBLN1 CCDC40 CCDC7 CCDC88C
CCKBR CCNYL3 CCR2 CD1C CD300LG CD36 CD84 CD8B CD99L2 CDC27 CDH10 CDH19 CDH4 CDHR2 CDHR3 CDK18 CDKN2A CDNF CEND1 CEP170 CEP290 CEP76 CFAP251 CFAP91 CHCHD7
CHGB CHIT1 CHMP2B CHRD CHRNA9 CHST8 CHTF18 CIMIP4 CLCNKA CLEC14A CLSPN CNP CNR2 CNTNAP2 COL20A1 COL24A1 COL6A3 COL6A6 COL9A3 COLGALT2 CPA5 CPNE1 CPS1 CPSF1 CPVL
CREB3L2 CRIP2 CRIPAK CRISP3 CRYGN CSMD1 CSMD2 CSMD3 CSNK1G2 CT45A5 CUL9 CYLC2 CYP21A2 DACH1 DACH2 DACT1 DAW1 DBN1 DCAF8 DCHS2 DCTN1 DDX1 DDX6 DDX60 DDX60L
DEFB131A DENND1B DGKG DISP3 DKK2 DLGAP3 DMAP1 DNAH7 DNALI1 DOCK3 DPH2 DPY19L4 DPYD DRC1 DST DUOX2 DUSP22 DYM DYNC2I1 DYSF EDC4 EFCAB8 EHMT2 EIF3A EIF4G1
ENDOU ENTPD6 EP300 EPAS1 EPB41 EPB41L4A EPB42 EPG5 EPHA5 EPRS1 ERCC6L ESPNL ETFDH EVPL EYA1 FAHD2A FAM135B FAM169BP FAM76A FANCC FAT4 FBXL19 FBXO32 FCGBP FCSK
FER FFAR2 FGF21 FIBCD1 FIG4 FLAD1 FLRT2 FNDC8 FREM1 FRG1BP FRYL FSHB FSHR FUBP1 GAB1 GABRA1 GABRG2 GALNTL6 GAPDH GARIN4 GC GDF5 GDI2 GIGYF2 GIMAP6
GNAI1 GNAQ GNAT3 GOLGB1 GPATCH8 GPR101 GPR132 GPR135 GPR142 GPR50 GRIK1 GRIP2 GRM5 GSX2 GTF3C1 GZF1 H2AC8 HEMGN HGD HGFAC HIVEP2 HIVEP3 HLA-B HLA-C HLA-DQB1
HLA-DRB1 HLTF HMCN1 HNF4G HNRNPA1L2 HNRNPH2 HOXB3 HPX HRH4 HSF2 HSPA4L HTR1D HTR3A HTRA3 HTT HYDIN IFI16 IFI44 IGLON5 IGSF3 IGSF9B IKZF4 IL17D INPP4B INPP5D
IPO5 IPO7 IRX2 ITGA3 ITGAM ITGAX ITGB8 KANK1 KCNH7 KCNIP1 KDM5D KDR KIAA0586 KIAA1549 KIAA1671 KIF17 KIF18B KIF1B KIF3B KIF6 KIR2DL3 KIR3DL2 KLC3 KLC4 KMT2C
KRAS KRT6B KRT83 KRTAP13-2 KRTAP6-1 KSR1 KTN1 LAMB4 LAMC1 LBP LCP2 LCT LHX2 LILRB5 LMX1A LRIG3 LRP1B LRP2 LRRC37A2 LRRD1 LRRN4CL LSM14B LTBP1 LYPD6 LYZL2
MADD MAN2A2 MAOA MAP3K15 MAP4 MAP4K5 MARS2 MASP1 MBD6 MC1R MC5R MCM2 MCTP1 MED12 MEGF10 MGAM MICAL2 MIPOL1 MIX23 MMUT MNMIP1 MPZ MRFAP1L1 MRGPRX2 MRPS18A
MS4A2 MSLNL MTHFD1 MUC12 MUC16 MUC17 MUC4 MUC6 MYCT1 MYF6 MYH1 MYH3 MYH6 MYLK2 MYO10 MYO7A MYOC NAV2 NBAS NCKAP5 NDUFS1 NEB NECAB2 NEK1 NEK5
NEURL4 NIBAN2 NIBAN3 NLRP12 NNT NOL8 NOMO2 NOS2 NPEPL1 NPY NR1D2 NTMT2 NTPCR NTRK2 NUDT17 NUP153 NUP98 OLFML2A OR10G6 OR10R2 OR1L4 OR2J3 OR2L13 OR2M3 OR2T3
OR2T33 OR2T8 OR4A47 OR52B6 OR5D16 OR6F1 OR9G1 OR9Q1 OSBPL7 OTOGL OTOP3 OVOL1 PADI3 PALB2 PANX3 PARM1 PARPBP PAX8 PCDH10 PCDHA8 PCDHB10 PCDHB15 PCDHGB6 PCNT PCSK4
PCYOX1L PCYT2 PDGFC PDIA5 PDXDC2P-NPIPB14P PGAM4 PGK2 PGLYRP4 PHACTR1 PHACTR3 PHF12 PHF3 PHKA2 PIEZO2 PITX1 PKD1L1 PKHD1 PKHD1L1 PLA2G5 PLEC PLPP3 PLXNA3 PLXNA4 PLXNB3 POLQ
POU4F2 PPFIBP1 PPP2R2C PRAME PRAMEF1 PRAMEF7 PRKCA PROCA1 PRODH PSD2 PSG6 PSPH PTGFR PTPN13 PTPN21 PTPRM PTPRN PXDNL RAB38 RAD21L1 RAP1GAP2 RARA RBM19 RBM20 RBM23
RBMXL3 RDX RECQL4 REG3A REG3G RELN RFPL4A RGR RHOBTB3 RIMKLA RIMS2 RING1 RIPK4 RMI1 RNF157 RNF186 RNPEPL1 RP1L1 RPL3 RTN4RL1 RTTN RYR1 RYR2 S1PR3 SAAL1
SAP30L SBF1 SBNO2 SCFD2 SCRIB SDK1 SDS SEC16A SEMA3C SEMA4D SEMA6C SENP5 SEPTIN7 SERPINA10 SERPINA9 SERPINB8 SFPQ SFXN4 SH2D1B SH3TC2 SIGLEC10 SIGLEC12 SIPA1L2 SIX4 SKIC3
SLAMF1 SLC12A1 SLC14A2 SLC22A23 SLC25A27 SLC25A35 SLC26A11 SLC27A3 SLC30A9 SLC35A4 SLC38A4 SLC46A2 SLC49A3 SLC4A11 SLC5A2 SLC5A3 SLC67A1 SLC6A5 SLCO1B7 SLF2 SLIT3 SLITRK2 SNAI1 SNAPC4 SNX9
SP100 SPAG17 SPAG9 SPATA4 SPEN SPOCK3 SPOPL SPTA1 SPTBN5 SRSF7 SSB SSX6P ST6GAL1 STARD9 STIM1 SUGP2 SUMF1 SYDE2 SYNE2 SYT15 TANC2 TARBP2 TAS2R9 TBC1D2 TBC1D21
TBC1D22B TBX3 TCL1B TDRD12 TECPR2 TEKT5 TENM2 TEP1 TERF2 TFAP2D TFB1M TFPT TGM1 TGM6 THBS4 TLL1 TLR4 TMEM132C TMEM171 TMEM67 TMPRSS13 TMPRSS15 TMSB4XP8 TNFRSF11A TNFRSF8
TNS1 TP53 TP53I11 TPCN2 TPTE TPTE2 TRAF2 TRAPPC2 TRDMT1 TRIM55 TRIM66 TRIO TRIOBP TRMT44 TRPC7 TSC22D4 TSHZ3 TSPAN16 TSPAN32 TSPAN9 TTC12 TTN TUBGCP6 U2AF1 UEVLD
UFL1 UGT2A1 UGT2B10 UMODL1 UNC5B USP11 USP38 UVSSA VASH1 VDAC1 VEZT VIT VPS13B VPS13D VPS50 VPS53 VWA3A WDFY3 WDR54 WDR64 WDR91 WEE1 WEE2 WHRN WNT2B
WNT8A WWOX XRN2 ZBTB17 ZBTB21 ZC3H13 ZC3H15 ZC3H3 ZCCHC14 ZCWPW1 ZDHHC1 ZFAT ZFYVE16 ZFYVE26 ZNF230 ZNF257 ZNF354B ZNF398 ZNF518A ZNF518B ZNF570 ZNF609 ZNF630 ZNF709 ZNF730
ZNF75D ZNF770 ZNF780B ZNF845 ZNFX1 ZP4

Set: IA-LM
A immortal human cell line cell that has the characteristics: Japanese lung large cell carcinoma (Cell Line Ontology, CLO_0050075)
